Organism: Dictyostelium discoideum
Source: Gene Ontology annotations
Aspect: biological process
Evidence codes: IBA biological aspect of ancestor; IDA direct assay; IMP mutant phenotype

Genes annotated directly (10):
- aarA (hypothetical protein): acts upstream of or within, IMP PMID:21393547
- alrA (aldehyde reductase): involved in, IDA (part of counting factor complex) PMID:14551196
- apm3 (clathrin-adaptor medium chain AP-3): involved in, IDA (has input cln5; has input ctsD) PMID:38272448
- cln5 (hypothetical protein): acts upstream of or within, IMP (has input aprA; has input cfaD) PMID:36437924
- DDB_G0283855 (hypothetical protein): acts upstream of or within, IMP PMID:25380752
- DDB_G0292878 (hypothetical protein): involved in, IDA (has input cln5; has input ctsD) PMID:38272448
- grpA (golgi reassembly stacking protein): acts upstream of or within, IMP PMID:17655921
- lvsB (BEACH domain-containing protein): involved in, IDA (has input cln5; has input ctsD) PMID:38272448
- nsfA (N-ethylmaleimide-sensitive fusion protein): acts upstream of or within, IMP (has input acbA) PMID:20472692
- vinA (vinculin A): acts upstream of or within, IMP PMID:21393547

Genes annotated directly: involved in, IBA (5):
DDB_G0272746, DDB_G0276319, DDB_G0286703, pldG, tmem167

Further genes annotated to more specific terms (4):
- phg1b (TM9 protein B)
- proA (profilin I)
- phg1a (TM9 protein A)
- proB (profilin II)

GO term: protein secretion
The controlled release of proteins from a cell.
Identifier: GO:0009306
Parent terms: is a protein transport; is a secretion by cell; is a establishment of protein localization to extracellular region; is a protein localization to extracellular region
Child terms with annotated genes: secretion of lysosomal enzymes (5)
